TG(22:1(13Z)/22:6(4Z,7Z,10Z,13Z,16Z,19Z)/20:2n6)
Homo sapiens, Harmonizome dataset HMDB Metabolites of Enzymes

Link: http://www.hmdb.ca/metabolites/HMDB51888
Set type: metabolite
Association: protein-metabolite associations by manual literature curation
Measurement: association by literature curation

Genes (34):
- APOA1 (apolipoprotein A1)
- APOA4 (apolipoprotein A4)
- APOA5 (apolipoprotein A5)
- APOB (apolipoprotein B)
- APOC3 (apolipoprotein C3)
- APOE (apolipoprotein E)
- CD36 (CD36 molecule (CD36 blood group))
- CEL (carboxyl ester lipase)
- CES1 (carboxylesterase 1)
- CETP (cholesteryl ester transfer protein)
- CPT1A (carnitine palmitoyltransferase 1A)
- CPT1B (carnitine palmitoyltransferase 1B)
- CPT2 (carnitine palmitoyltransferase 2)
- DGAT1 (diacylglycerol O-acyltransferase 1)
- DGAT2 (diacylglycerol O-acyltransferase 2)
- LIPA (lipase A, lysosomal acid type)
- LIPC (lipase C, hepatic type)
- LIPE (lipase E, hormone sensitive type)
- LIPF (lipase F, gastric type)
- LIPG (lipase G, endothelial type)
- LPL (lipoprotein lipase)
- MGLL (monoglyceride lipase)
- MOGAT1 (monoacylglycerol O-acyltransferase 1)
- MOGAT2 (monoacylglycerol O-acyltransferase 2)
- MOGAT3 (monoacylglycerol O-acyltransferase 3)
- MTTP (microsomal triglyceride transfer protein)
- P4HB (prolyl 4-hydroxylase subunit beta)
- PLB1 (phospholipase B1)
- PNLIP (pancreatic lipase)
- PNLIPRP1 (pancreatic lipase related protein 1)
- PNLIPRP2 (pancreatic lipase related protein 2 (gene/pseudogene))
- PNPLA3 (patatin like domain 3, 1-acylglycerol-3-phosphate O-acyltransferase)
- PNPLA4 (patatin like domain 4, phospholipase and triacylglycerol lipase)
- SLC27A1 (solute carrier family 27 member 1)
